# intestinal atresia

Organism: Caenorhabditis elegans
Source: Alliance of Genome Resources disease annotations
Evidence codes: IEA electronic annotation

Congenital obliteration of the lumen of the intestine, with the ILEUM involved in 50% of the cases and the JEJUNUM and DUODENUM following in frequency. It is the most frequent cause of INTESTINAL OBSTRUCTION in NEWBORNS. (From Stedman, 25th ed)

Associated genes (6):
- egl-15 (Myoblast growth factor receptor egl-15;receptor protein-tyrosine kinase): implicated via orthology, IEA based on Fgfr2 (Mmu)
- act-1 (Actin-1): implicated via orthology, IEA based on ACT1 (Sce)
- act-5 (Actin): implicated via orthology, IEA based on ACT1 (Sce)
- act-2 (Actin-2): implicated via orthology, IEA based on ACT1 (Sce)
- pifk-1A (1-phosphatidylinositol 4-kinase;PhosphoInositide Four Kinase (PI-4 Kinase)): implicated via orthology, IEA based on PI4KA (Hsa)
- act-4 (Actin;Actin-4): implicated via orthology, IEA based on ACT1 (Sce)

Further genes annotated to more specific terms (1):
- ttc-7 (TPR_REGION domain-containing protein;Tetratricopeptide repeat protein 7 N-terminal domain-containing protein)

Identifier: DOID:10486
Synonyms: apple peel intestinal atresia; apple peel small bowel syndrome; Apple Peel Syndrome; Apple Peel Syndromes; Congenital Intestinal Atresia; Congenital Intestinal Atresias
Parent terms: is a intestinal disease; is a Digestive System Abnormalities
Child terms with annotated genes: multiple intestinal atresia (1)
